# enzyme-substrate adaptor activity (GO:0140767)

Organism: Mus musculus
Source: miEAA, GO Annotations indirect mature

microRNAs (22):
- mmu-miR-129-5p
- mmu-miR-181a-5p
- mmu-miR-1b-5p
- mmu-miR-205-5p
- mmu-miR-297b-3p
- mmu-miR-362-5p
- mmu-miR-466a-3p
- mmu-miR-466b-3p
- mmu-miR-466c-3p
- mmu-miR-466d-3p
- mmu-miR-466e-3p
- mmu-miR-466m-3p
- mmu-miR-466n-3p
- mmu-miR-466o-3p
- mmu-miR-466p-3p
- mmu-miR-467g
- mmu-miR-501-5p
- mmu-miR-5116
- mmu-miR-669f-3p
- mmu-miR-669m-3p
- mmu-miR-694
- mmu-miR-875-3p
